Gene set: nuclear body organization
Species: Homo sapiens
Database: Harmonizome dataset GO Biological Process Annotations 2025
Description: A process that is carried out at the cellular level which results in the assembly, arrangement of constituent parts, or disassembly of any of the extra-nucleolar nuclear domains usually visualized by confocal microscopy and fluorescent antibodies to specific proteins. (Gene Ontology, GO_0030575)
Link: http://amigo.geneontology.org/amigo/term/GO:0030575
Set type: biological process
Association: gene-biological process associations from curated gene annotations
Measurement: association by literature curation

Genes (14):
- USP50 (ubiquitin specific peptidase 50)
- ZPR1 (ZPR1 zinc finger)
- PML (PML nuclear body scaffold)
- USPL1 (ubiquitin specific peptidase like 1)
- HIPK2 (homeodomain interacting protein kinase 2)
- DYRK3 (dual specificity tyrosine phosphorylation regulated kinase 3)
- SRPK2 (SRSF protein kinase 2)
- HABP4 (hyaluronan binding protein 4)
- WRAP53 (WD repeat containing antisense to TP53)
- SERBP1 (SERPINE1 mRNA binding protein 1)
- CDKN2A (cyclin dependent kinase inhibitor 2A)
- ETS1 (ETS proto-oncogene 1, transcription factor)
- VRK1 (VRK serine/threonine kinase 1)
- AFF2 (ALF transcription elongation factor 2)
